Organism: Homo sapiens
Source: Probes & Drugs

Targets (62):
- AURKA (aurora kinase A): biochemical pActivity 7.22
- AURKB (aurora kinase B): biochemical pActivity 7.51
- BLK (BLK proto-oncogene, Src family tyrosine kinase): biochemical pActivity 7.5
- CDK1 (cyclin dependent kinase 1): biochemical pActivity 7.8
- CDK2 (cyclin dependent kinase 2): biochemical pActivity 7.8
- CDK5 (cyclin dependent kinase 5): biochemical pActivity 7.8
- CHEK2 (checkpoint kinase 2): biochemical pActivity 7.1
- CSF1R (colony stimulating factor 1 receptor): biochemical pActivity 5.8
- DYRK1A (dual specificity tyrosine phosphorylation regulated kinase 1A): biochemical pActivity 7.0
- EGFR (epidermal growth factor receptor): biochemical pActivity 7.7
- ERBB2 (erb-b2 receptor tyrosine kinase 2): biochemical pActivity 6.6
- FGFR1 (fibroblast growth factor receptor 1): biochemical pActivity 7.0
- FLT1 (fms related receptor tyrosine kinase 1): biochemical pActivity 6.8
- FLT3 (fms related receptor tyrosine kinase 3): inhibitor; biochemical pActivity 9.15
- FLT4 (fms related receptor tyrosine kinase 4): biochemical pActivity 6.9
- GSK3A (glycogen synthase kinase 3 alpha): biochemical pActivity 7.2
- GSK3B (glycogen synthase kinase 3 beta): biochemical pActivity 7.8
- IMPA1 (inositol monophosphatase 1): biochemical pActivity 5.45
- INSR (insulin receptor): biochemical pActivity 5.8
- IRAK4 (interleukin 1 receptor associated kinase 4): biochemical pActivity 7.9
- ITK (IL2 inducible T cell kinase): biochemical pActivity 7.6
- JAK2 (Janus kinase 2): biochemical pActivity 7.17
- JAK3 (Janus kinase 3): biochemical pActivity 9.2
- KDR (kinase insert domain receptor): biochemical pActivity 6.9
- LCK (LCK proto-oncogene, Src family tyrosine kinase): biochemical pActivity 5.7
- LIMK1 (LIM domain kinase 1): biochemical pActivity 7.3
- LYN (LYN proto-oncogene, Src family tyrosine kinase): biochemical pActivity 6.6
- MAPK1 (mitogen-activated protein kinase 1): biochemical pActivity 7.0
- MAPK8 (mitogen-activated protein kinase 8): biochemical pActivity 7.1
- MAPK9 (mitogen-activated protein kinase 9): biochemical pActivity 5.4
- MARK2 (microtubule affinity regulating kinase 2): biochemical pActivity 7.6
- MARK3 (microtubule affinity regulating kinase 3): biochemical pActivity 7.7
- MYLK (myosin light chain kinase): biochemical pActivity 5.24
- NFKB1 (nuclear factor kappa B subunit 1): inhibitor
- NFKB2 (nuclear factor kappa B subunit 2): inhibitor
- PAK4 (p21 (RAC1) activated kinase 4): biochemical pActivity 7.2
- PDPK1 (3-phosphoinositide dependent protein kinase 1): biochemical pActivity 7.9
- PIM1 (Pim-1 proto-oncogene, serine/threonine kinase): biochemical pActivity 7.0
- PLK4 (polo like kinase 4): biochemical pActivity 8.47
- PRKACA (protein kinase cAMP-activated catalytic subunit alpha): biochemical pActivity 6.8
- PRKCA (protein kinase C alpha): biochemical pActivity 7.7
- PRKCB (protein kinase C beta): biochemical pActivity 7.7
- PRKCD (protein kinase C delta): biochemical pActivity 6.52
- PRKCE (protein kinase C epsilon): biochemical pActivity 7.7
- PRKCG (protein kinase C gamma): biochemical pActivity 7.7
- PRKCH (protein kinase C eta): biochemical pActivity 7.7
- PRKCI (protein kinase C iota): cellular pActivity 5.77
- PRKCQ (protein kinase C theta): biochemical pActivity 7.7
- PRKCZ (protein kinase C zeta): biochemical pActivity 7.7
- PRKD1 (protein kinase D1): inhibitor; biochemical pActivity 7.7
- PRKD2 (protein kinase D2): biochemical pActivity 7.8
- PRKD3 (protein kinase D3): cellular pActivity 5.77
- PRKG1 (protein kinase cGMP-dependent 1): biochemical pActivity 5.21
- REL (REL proto-oncogene, NF-kB subunit): inhibitor
- RELA (RELA proto-oncogene, NF-kB subunit): inhibitor
- RELB (RELB proto-oncogene, NF-kB subunit): inhibitor
- ROCK1 (Rho associated coiled-coil containing protein kinase 1): biochemical pActivity 7.1
- ROCK2 (Rho associated coiled-coil containing protein kinase 2): biochemical pActivity 6.5
- RPS6KA3 (ribosomal protein S6 kinase A3): biochemical pActivity 8.6
- RPS6KB1 (ribosomal protein S6 kinase B1): biochemical pActivity 7.3
- TTK (TTK protein kinase): cellular pActivity 5.7
- TYK2 (tyrosine kinase 2): biochemical pActivity 8.5

Compound: GO-6976
